GO term: mitochondrial translational elongation
Species: Bos taurus
Database: Gene Ontology annotations
Description: The successive addition of amino acid residues to a nascent polypeptide chain during protein biosynthesis in a mitochondrion.
Identifier: GO:0070125
Synonyms: mitochondrial translation elongation
Parent terms: is a translational elongation; part of mitochondrial translation
Child terms with annotated genes: rescue of stalled mitochondrial ribosome (2)
Aspect: biological process
Evidence codes: IBA biological aspect of ancestor; IEA electronic annotation; ISS sequence or structural similarity

Genes annotated directly (4):
- GFM1 (G elongation factor mitochondrial 1): involved in, IEA
- MRPL44 (mitochondrial ribosomal protein L44): involved in, ISS; IBA
- TSFM (Ts translation elongation factor, mitochondrial): involved in, ISS; IBA
- TUFM (Tu translation elongation factor, mitochondrial): involved in, IBA

Further genes annotated to more specific terms (2):
MRPL58, MTRFR
